# MXD3 (MAX dimerization protein 3) (part 2 of 2)

Organism: Homo sapiens
Source: TFLink, small- and large-scale evidence

Targets, continued:
MUTYH MVB12A MVD MVK MX1 MXD1 MXD3 MXD4 MXI1 MXRA7 MXRA8 MYADM MYB MYBBP1A MYBL2 MYC MYCBP MYCBP2 MYCL MYCN MYDGF MYG1 MYH10 MYH9 MYL12A
MYL5 MYLIP MYNN MYO18A MYO19 MYO1A MYO1B MYO1C MYO1D MYO1E MYO5C MYO6 MYO9A MYO9B MYOM2 MYPOP MYZAP MZF1 MZT1 MZT2A MZT2B N4BP2 NAA16 NAA20 NAA30
NAA35 NAA38 NAA50 NAA60 NAAA NAB1 NAB2 NABP1 NABP2 NACA NACC2 NADK NADK2 NADSYN1 NAE1 NAGA NAGK NAGLU NAGPA NALF2 NAMPT NANOS1 NANS NAPA NAPB
NAPEPLD NARS1 NARS2 NAT1 NAT10 NAT14 NAT8 NAT9 NBAS NBEA NBEAL1 NBN NBPF1 NBPF12 NBPF3 NBPF9 NBR1 NCAM2 NCAPD2 NCAPG NCAPG2 NCAPH NCAPH2 NCBP1 NCBP2
NCBP2AS2 NCBP3 NCEH1 NCK1 NCK2 NCKAP5L NCLN NCMAP NCOA1 NCOA2 NCOA3 NCOA4 NCOA5 NCOA6 NCOA7 NCOR2 NCR3LG1 NCSTN NDC1 NDC80 NDE1 NDFIP1 NDFIP2 NDOR1 NDRG1
NDRG2 NDST1 NDST2 NDST3 NDUFA10 NDUFA11 NDUFA12 NDUFA13 NDUFA2 NDUFA3 NDUFA5 NDUFA6 NDUFA8 NDUFA9 NDUFAB1 NDUFAF1 NDUFAF2 NDUFAF4 NDUFAF5 NDUFAF6 NDUFAF7 NDUFB10 NDUFB2 NDUFB3 NDUFB5
NDUFB6 NDUFB7 NDUFB8 NDUFB9 NDUFC1 NDUFC2 NDUFC2-KCTD14 NDUFS1 NDUFS2 NDUFS3 NDUFS4 NDUFS5 NDUFS7 NDUFV1 NDUFV2 NDUFV3 NEBL NECAB3 NECAP1 NECAP2 NECTIN1 NECTIN2 NECTIN3 NEDD1 NEDD4
NEDD4L NEDD9 NEFM NEGR1 NEIL1 NEIL2 NEIL3 NEK1 NEK11 NEK2 NEK3 NEK4 NEK5 NEK8 NEK9 NELFA NELFE NEMF NEMP1 NEMP2 NENF NEO1 NET1 NEU1 NEU3
NEU4 NEURL1B NEURL2 NEURL3 NEURL4 NEUROD4 NF2 NFAT5 NFATC3 NFATC4 NFE2L2 NFIA NFIB NFIL3 NFKB2 NFKBIA NFKBIB NFKBID NFKBIL1 NFKBIZ NFS1 NFX1 NFYA NFYB NFYC
NGDN NGEF NGFR NGLY1 NGRN NHERF1 NHERF2 NHLRC1 NHP2 NHSL1 NIBAN3 NICOL1 NIFK NIP7 NIPAL2 NIPBL NIPSNAP1 NIT1 NKAIN1 NKAIN4 NKIRAS1 NKIRAS2 NKRF NKTR NKX3-2
NKX6-2 NLE1 NLGN1 NLGN2 NLK NLRC4 NLRC5 NLRX1 NMBR NMD3 NME1 NME2 NME4 NME6 NME9 NMNAT1 NMNAT3 NMRAL1 NMT1 NNT NOA1 NOAZFP NOB1 NOC2L NOC3L
NOC4L NOCT NOD1 NOL10 NOL11 NOL12 NOL3 NOL4L NOL6 NOL7 NOL9 NOLC1 NOM1 NOMO2 NOMO3 NOP10 NOP14 NOP16 NOP2 NOP53 NOP56 NOP58 NOSIP NOVA1 NOXA1
NOXO1 NPAS1 NPAS2 NPAT NPC1L1 NPC2 NPDC1 NPFFR1 NPHP1 NPHP3 NPL NPLOC4 NPM1 NPM3 NPPB NPRL2 NPRL3 NPTN NR1D1 NR1D2 NR1H2 NR1H3 NR2E1 NR2F1 NR2F2
NR2F6 NR4A1 NR4A2 NR4A3 NR6A1 NRAS NRBF2 NRBP1 NRDE2 NREP NRF1 NRIP1 NRL NRM NRP1 NSD2 NSD3 NSDHL NSFL1C NSG2 NSL1 NSMCE1 NSMCE2 NSMCE3 NSMF
NSRP1 NSUN2 NSUN4 NSUN5 NSUN6 NT5C NT5C1A NT5C3A NT5C3B NT5DC1 NT5DC3 NT5E NT5M NTAN1 NTAQ1 NTHL1 NTMT1 NTN4 NTPCR NTRK1 NUB1 NUBP1 NUBPL NUCB2 NUCKS1
NUCLEOLIN NUDC NUDCD2 NUDCD3 NUDT1 NUDT17 NUDT22 NUDT3 NUDT4 NUDT4B NUDT5 NUDT6 NUDT9 NUF2 NUFIP1 NUFIP2 NUMB NUMBL NUP107 NUP133 NUP153 NUP155 NUP160 NUP188 NUP205
NUP214 NUP37 NUP42 NUP43 NUP50 NUP54 NUP58 NUP85 NUP88 NUP93 NUP98 NUS1 NUTM1 NWD1 NXF1 NXN NXPE3 NXPH1 NXPH4 NXT1 NXT2 NYAP1 OAF OARD1 OASL
OAT OAZ1 OAZ2 OAZ3 OBSCN-AS1 OCIAD1 OCLN OCRL ODC1 ODR4 OGA OGDH OGDHL OGFOD2 OGFOD3 OGT OLA1 OLFM1 OLFM2 OLFM3 OMA1 ONECUT1 OPA1 OPA3 OPLAH
OPRM1 ORAI1 ORC2 ORC3 ORC5 ORC6 ORMDL1 ORMDL2 ORMDL3 OSBP OSBP2 OSBPL10 OSBPL3 OSBPL8 OSBPL9 OSCAR OSCP1 OSER1 OSGEP OSGEPL1 OSGIN1 OSMR OSR1 OSR2 OSTC
OSTM1 OTP OTUB1 OTUD3 OTUD4 OTUD6B OTUD7B OTULIN OTX1 OVCA2 OXCT1 OXSM P2RX6 P2RY2 P3H1 P4HA1 P4HA2 P4HB PA2G4 PAAF1 PAAT PABIR1 PABPC1 PABPN1 PACC1
PACRGL PACS1 PACSIN2 PAFAH1B2 PAFAH1B3 PAFAH2 PAH PAICS PAIP1 PAIP2 PAIP2B PAK1 PAK2 PAK4 PALB2 PALM PALM2AKAP2 PALMD PALS1 PALS2 PAN2 PANK4 PANX1 PAPOLA PAPSS1
PAQR3 PAQR4 PARD6A PARD6B PARG PARK7 PARL PARN PARP1 PARP10 PARP12 PARP16 PARP2 PARP3 PARP9 PARPBP PARS2 PARVA PASK PATZ1 PAWR PAXBP1 PAXIP1 PAXX PBK
PBLD PBRM1 PBX2 PBX3 PC PCBD2 PCBP2 PCCA PCCB PCDH9 PCDHB2 PCDHGB1 PCDHGC3 PCF11 PCID2 PCIF1 PCK2 PCLAF PCLO PCM1 PCNA PCNP PCNX3 PCNX4 PCSK1
PCSK4 PCSK6 PCSK7 PCSK9 PCTP PCYOX1 PCYT2 PDAP1 PDCD10 PDCD11 PDCD2L PDCD5 PDCD6 PDCD6IP PDCD7 PDCL3 PDE11A PDE12 PDE2A PDE3B PDE4C PDE4D PDE6D PDE7A PDE8A
PDF PDGFB PDGFC PDGFRB PDHB PDHX PDIA3 PDIA4 PDIA5 PDIA6 PDIK1L PDK1 PDK2 PDK3 PDLIM1 PDLIM5 PDLIM7 PDP1 PDPK1 PDPR PDS5A PDSS1 PDXDC1 PDXK PDXP
PDZD7 PDZD9 PEAK1 PECR PEDS1 PEDS1-UBE2V1 PEF1 PEG10 PEG3 PELP1 PEPD PER1 PER2 PER3 PES1 PET100 PET117 PEX11B PEX12 PEX16 PEX19 PEX2 PEX3 PEX39 PEX5L
PFAS PFDN2 PFDN4 PFDN5 PFDN6 PFKFB2 PFKFB3 PFKFB4 PFKL PFN1 PFN2 PFN4 PGAM5 PGAP1 PGAP2 PGAP4 PGBD1 PGBD2 PGBD3 PGBD4 PGBD5 PGCKA1 PGD PGF PGGT1B
PGK1 PGLS PGM1 PGM2 PGM3 PGP PGRMC2 PHACTR2 PHACTR4 PHAF1 PHAX PHB1 PHB2 PHETA1 PHF1 PHF10 PHF12 PHF14 PHF19 PHF23 PHF3 PHF6 PHF7 PHGDH PHGR1
PHIP PHKB PHKG2 PHLDA1 PHLDB2 PHLPP1 PHLPP2 PHOSPHO2 PHPT1 PHRF1 PHTF1 PI4KB PIAS1 PIAS2 PIBF1 PIDD1 PIERCE1 PIERCE2 PIEZO1 PIEZO2 PIGA PIGB PIGBOS1 PIGC PIGF
PIGG PIGH PIGK PIGN PIGO PIGP PIGT PIGU PIGW PIGX PIH1D1 PIK3AP1 PIK3C3 PIK3IP1 PIK3R1 PIK3R3 PIKFYVE PIM1 PIM2 PIM3 PIMREG PINX1 PIP4K2B PIP4K2C PIP4P1
PIP4P2 PIP5K1B PIP5K1C PIP5KL1 PIPOX PISD PITHD1 PITPNA PITPNB PITPNC1 PITRM1 PITX1 PIWIL4 PJA2 PKD1 PKD2 PKIB PKIG PKLR PKM PKMYT1 PKN2 PKNOX1 PKP2 PKP4
PLA2G6 PLAA PLAG1 PLAGL2 PLCB1 PLCD1 PLCXD1 PLD3 PLD6 PLEC PLEKHA3 PLEKHA8 PLEKHB2 PLEKHF2 PLEKHG2 PLEKHG3 PLEKHG4 PLEKHG5 PLEKHH1 PLEKHH2 PLEKHJ1 PLEKHM1 PLEKHM3 PLGRKT PLIN2
PLK2 PLK3 PLK4 PLLP PLOD1 PLOD2 PLOD3 PLPBP PLPP5 PLPPR2 PLS1 PLSCR3 PLXDC1 PLXNB3 PM20D2 PMEL PMF1 PMM2 PMP22 PMPCA PMPCB PMS1 PMS2 PNCK PNMA8A
PNN PNO1 PNPLA3 PNPLA4 PNPLA5 PNPLA6 PNPLA7 PNPLA8 PNPO PNPT1 PNRC1 PNRC2 POC1A POC5 PODXL2 POFUT1 POFUT2 POFUT3 POGK POGLUT1 POGLUT3 POGZ POLA1 POLB POLD1
POLD2 POLD3 POLDIP3 POLE3 POLE4 POLG POLG2 POLH POLI POLK POLM POLN POLR1A POLR1B POLR1C POLR1E POLR1F POLR1G POLR1H POLR2A POLR2B POLR2C POLR2D POLR2G POLR2H
POLR2I POLR2J POLR2K POLR3A POLR3B POLR3C POLR3D POLR3E POLR3GL POLR3H POLR3K POM121 POM121C POM121L12 POM121L2 POMGNT2 POMK POMP POMT2 POMZP3 PON1 PON2 PON3 POP1 POP5
POP7 POR POT1 POTEF POU2AF1 POU2F1 POU2F2 POU6F1 POU6F2 PPA1 PPA2 PPAN PPARA PPARD PPARG PPARGC1A PPAT PPCDC PPCS PPEF1 PPFIA1 PPFIA3 PPHLN1 PPIA PPIB
PPIC PPID PPIF PPIH PPIL2 PPIL4 PPIL6 PPIP5K2 PPM1A PPM1B PPM1D PPM1F PPM1G PPM1H PPM1K PPM1M PPM1N PPME1 PPP1CA PPP1CB PPP1CC PPP1R10 PPP1R11 PPP1R13B PPP1R13L
PPP1R2 PPP1R35 PPP1R3C PPP1R3D PPP1R3E PPP1R7 PPP1R9A PPP2CB PPP2R1B PPP2R2A PPP2R3A PPP2R3B PPP2R3C PPP2R5A PPP2R5B PPP2R5C PPP2R5D PPP2R5E PPP3CA PPP3CB PPP3CC PPP3R1 PPP4R1 PPP4R2 PPP4R3A
PPP4R3B PPP4R4 PPP5D1P PPP6R1 PPP6R2 PPP6R3 PPRC1 PPT1 PPWD1 PRC1 PRCD PRCP PRDM10 PRDM11 PRDM2 PRDM4 PRDX1 PRDX2 PRDX3 PRDX4 PRDX5 PRDX6 PREB PRELID1 PRELID2
PRELID3A PREP PREPL PRH1 PRICKLE1 PRICKLE3 PRIM1 PRIM2 PRKAA1 PRKAB1 PRKAG1 PRKAR1A PRKCA PRKCD PRKCG PRKCI PRKCZ PRKD3 PRKDC PRKRIP1 PRLHR PRLR PRMT1 PRMT2 PRMT3
PRMT5 PRMT7 PRMT9 PRND PRNP PROCA1 PROCR PROKR1 PRORP PROSER3 PROX1 PROZ PRP4K PRPF18 PRPF19 PRPF31 PRPF4 PRPF40B PRPF6 PRPSAP1 PRPSAP2 PRR11 PRR14L PRR15 PRR29
PRR3 PRR36 PRR4 PRR5 PRR7 PRRC1 PRRC2C PRRG2 PRRG4 PRSS27 PRTG PRUNE2 PSAP PSAT1 PSCA PSD PSD3 PSEN1 PSENEN PSIP1 PSKH1 PSMA1 PSMA2 PSMA3 PSMA4
PSMA5 PSMA6 PSMA7 PSMB1 PSMB10 PSMB2 PSMB3 PSMB5 PSMB6 PSMB7 PSMB9 PSMC2 PSMC3IP PSMC4 PSMC5 PSMD1 PSMD11 PSMD12 PSMD14 PSMD3 PSMD5 PSMD6 PSMD7 PSMD8 PSMD9
PSME1 PSME2 PSME3 PSME4 PSMF1 PSMG1 PSMG2 PSORS1C1 PSPH PSRC1 PSTK PTAR1 PTBP1 PTBP2 PTBP3 PTCD1 PTCD2 PTCD3 PTCH1 PTCH2 PTDSS1 PTDSS2 PTEN PTGES2 PTGES3
PTGES3L PTGR2 PTGR3 PTK7 PTMA PTMS PTOV1 PTP4A2 PTPA PTPDC1 PTPN1 PTPN11 PTPN13 PTPN14 PTPN18 PTPN23 PTPN4 PTPRA PTPRD PTPRG PTPRK PTPRN PTPRS PTPRU PTPRZ1
PTRH2 PTRHD1 PTS PTTG1 PUF60 PUM1 PUM2 PURA PURB PURG PUS1 PUS7 PUS7L PWP1 PWP2 PWWP2B PWWP3A PXK PXN PXT1 PXYLP1 PYCARD PYCR1 PYCR2 PYCR3
PYGB PYGL PYGO2 PYROXD1 PYROXD2 QARS1 QDPR QKI QPCT QPCTL QRICH1 QRICH2 QSER1 QSOX1 QSOX2 QTGAL QTMAN QTRT1 QTRT2 R3HCC1 R3HDM2 RAB10 RAB11A RAB11FIP3 RAB11FIP4
RAB11FIP5 RAB14 RAB18 RAB1A RAB20 RAB21 RAB24 RAB25 RAB26 RAB27A RAB29 RAB2A RAB2B RAB30 RAB31 RAB33B RAB39A RAB3A RAB3C RAB3D RAB3IL1 RAB40C RAB4A RAB4B RAB5A
RAB5B RAB5IF RAB7A RAB7B RAB8A RAB9A RABEP1 RABEPK RABGAP1 RABGAP1L RABGEF1 RABGGTA RABIF RABL2B RABL3 RABL6 RAC1 RACK1 RAD1 RAD17 RAD18 RAD21 RAD21L1 RAD23B RAD50
RAD51 RAD51AP2 RAD51B RAD51C RAD51D RAD52 RAD54B RAD54L RAD9A RAD9B RADX RAE1 RAG1 RAG2 RALGAPA1 RALGDS RALY RANBP1 RANBP2 RANBP3 RANBP6 RANBP9 RAP1B RAP1GAP RAP2B
RAPGEF3 RAPGEF5 RAPGEF6 RAPGEFL1 RARA RARG RARRES2 RARS1 RARS2 RASA2 RASAL2 RASAL3 RASGRF1 RASGRF2 RASGRP2 RASGRP3 RASIP1 RASL10B RASL11A RASSF1 RASSF2 RASSF4 RASSF8 RB1CC1 RBBP4
RBBP5 RBBP6 RBBP8 RBBP9 RBFA RBFOX2 RBIS RBKS RBL1 RBL2 RBM11 RBM12B RBM14 RBM15 RBM15B RBM17 RBM18 RBM19 RBM22 RBM25 RBM28 RBM3 RBM33 RBM34 RBM42
RBM45 RBM4B RBM6 RBM8A RBMS1 RBP1 RBP4 RBP5 RBPJ RBPJL RBPMS RBSN RBX1 RC3H1 RC3H2 RCAN1 RCBTB2 RCC1 RCC2 RCCD1 RCHY1 RCL1 RCOR1 RCOR3 RDH10
RDH13 RDH14 RDM1 RECQL RECQL5 REEP4 REEP6 RELA RELCH RELN REPIN1 REPS1 RER1 RERE RESF1 RESP18 REST RETREG2 RETREG3 RETSAT REV1 REX1BD REXO2 REXO4 REXO5
RFC1 RFC2 RFC5 RFESD RFFL RFK RFLNA RFNG RFT1 RFWD3 RFX1 RFX2 RFX3 RFX7 RFXANK RGCC RGL1 RGMB RGP1 RGS12 RGS14 RGS16 RGS2 RGS5 RGS9
RHBDD1 RHBDD2 RHBDD3 RHBDF2 RHBG RHCE RHCG RHEBL1 RHNO1 RHOA RHOB RHOBTB1 RHOBTB3 RHOF RHOG RHOT2 RHPN1 RHPN2 RIC8A RIC8B RICTOR RIDA RIF1 RIGI RILPL1
RIMKLB RIMS1 RING1 RINT1 RIOK1 RIOK2 RIOX2 RIPK1 RIT1 RLF RLIG1 RMDN1 RMDN2 RMDN3 RMI2 RMND1 RMND5A RMND5B RMP64 RNASE4 RNASEH1 RNASEH2A RNASEH2B RNASEH2C RNASEK
RNASEK-C17orf49 RNF103 RNF111 RNF113A RNF114 RNF115 RNF122 RNF123 RNF130 RNF138 RNF139 RNF14 RNF141 RNF145 RNF149 RNF157 RNF166 RNF167 RNF168 RNF169 RNF181 RNF187 RNF19A RNF19B RNF2
RNF20 RNF213 RNF214 RNF215 RNF216 RNF217 RNF227 RNF25 RNF26 RNF31 RNF32 RNF34 RNF38 RNF40 RNF43 RNF5 RNF6 RNF7 RNF8 RNFT1 RNFT2 RNGTT RNMT RNPS1 RO60
ROBO3 ROCK1 ROCK2 ROM1 ROMO1 ROR1 RORA RORC RP2 RP9 RPAIN RPAP1 RPAP2 RPAP3 RPF2 RPH3A RPL10A RPL11 RPL13A RPL15 RPL17 RPL17-C18orf32 RPL18 RPL19 RPL21
RPL22 RPL22L1 RPL23 RPL23A RPL24 RPL26L1 RPL27 RPL27A RPL28 RPL3 RPL31 RPL32 RPL35 RPL35A RPL36 RPL37 RPL38 RPL39L RPL4 RPL41 RPL5 RPL6 RPL7A RPL9 RPLP0
RPLP1 RPLP2 RPN1 RPN2 RPP21 RPP25 RPP25L RPP40 RPRD1A RPRD1B RPS10 RPS10-NUDT3 RPS11 RPS12 RPS13 RPS14 RPS15 RPS16 RPS17 RPS18 RPS19BP1 RPS2 RPS21 RPS23 RPS24
RPS27 RPS27A RPS29 RPS3 RPS4X RPS6 RPS6KA2 RPS6KA5 RPS6KB1 RPS6KB2 RPS6KC1 RPS6KL1 RPS7 RPS8 RPS9 RPUSD1 RPUSD2 RPUSD3 RPUSD4 RRAGA RRAGB RRAS2 RRBP1 RRM1 RRM2B
RRN3 RRP1 RRP12 RRP15 RRP1B RRP36 RRP8 RRP9 RRS1 RSAD1 RSBN1L RSF1 RSL1D1 RSL24D1 RSPH3 RSRC1 RSRP1 RTCA RTEL1 RTEL1-TNFRSF6B RTF1 RTF2 RTKN2 RTN3 RTN4
RTN4RL1 RTRAF RTTN RUFY1 RUFY2 RUMY1 RUNDC1 RUNDC3A RUNDC3B RUNX1 RUSC2 RUVBL1 RWDD1 RWDD2A RWDD2B RXFP3 RXYLT1 RYBP RYK RYR2 S100A11 S100A13 S100A14 S100A2 S100A4
S100A6 S100P S100PBP S1PR2 SAAL1 SAC3D1 SACK1B SACK1D SACM1L SACS SAE1 SAFB SAFB2 SALL4 SAMD11 SAMD14 SAMD15 SAMD3 SAMD5 SAMD8 SANBR SAP130 SAP30 SAP30BP SAR1A
SAR1B SARAF SARNP SART1 SART3 SASH1 SASS6 SAT1 SAT2 SATB2 SAV1 SAXO1 SAXO2 SAXO5 SAYSD1 SBDS SBK2 SBNO1 SBNO2 SC5D SCAF1 SCAF11 SCAF8 SCAI SCAMP1
SCAMP2 SCAMP3 SCAMP4 SCAMP5 SCAND1 SCAND3 SCAPER SCARB2 SCD SCFD1 SCFD2 SCG2 SCG3 SCGN SCLT1 SCLY SCMH1 SCML2 SCN4A SCN4B SCN5A SCN9A SCNN1A SCO1 SCO2
SCOC SCP2 SCPEP1 SCRIB SCRN3 SCRT1 SCYL1 SCYL2 SDAD1 SDC1 SDC2 SDC4 SDCBP SDCCAG8 SDHA SDHAF1 SDHAF2 SDHAF3 SDHAF4 SDHB SDHD SDK1 SDR39U1 SEC11A SEC13
SEC14L1 SEC14L5 SEC22A SEC22B SEC22C SEC23A SEC23IP SEC24A SEC24B SEC24C SEC31A SEC31B SEC61A1 SEC61B SEC61G SEC62 SEC63 SECISBP2 SECISBP2L SEH1L SEL1L2 SELENOH SELENOI SELENOK SELENOW
SEM1 SEMA3B SEMA3G SEMA4B SEMA4C SEMA6A SENP2 SENP3 SENP5 SENP6 SENP7 SENP8 SEPHS1 SEPSECS SEPTIN1 SEPTIN10 SEPTIN2 SEPTIN7 SEPTIN9 SERBP1 SERF2 SERINC1 SERINC4 SERINC5 SERP1
SERPINA11 SERPINA5 SERPINB1 SERPINE1 SERPINF2 SERPINI1 SERTAD2 SESN1 SESN2 SESTD1 SET SETBP1 SETD2 SETD3 SETD4 SETD5 SETD6 SETD9 SETDB1 SETX SEZ6 SEZ6L2 SF1 SF3A1 SF3A2
SF3A3 SF3B3 SFI1 SFMBT1 SFN SFPQ SFR1 SFSWAP SFT2D1 SFT2D2 SFT2D3 SFXN2 SGK1 SGK3 SGMS1 SGO2 SGPP1 SGSH SGSM2 SGSM3 SGTA SH2B1 SH2B2 SH2D2A SH2D3C
SH2D5 SH2D7 SH3BGR SH3BGRL3 SH3BP2 SH3BP4 SH3BP5L SH3D19 SH3GL1 SH3PXD2B SH3RF2 SH3TC1 SH3YL1 SHARPIN SHBG SHC1 SHC4 SHCBP1 SHF SHFL SHLD2 SHLD3 SHMT1 SHMT2 SHOC2
SHPK SHPRH SHQ1 SHROOM1 SHTN1 SIAH1 SIDT2 SIGIRR SIGMAR1 SIK2 SIK3 SIKE1 SIL1 SIN3A SINHCAF SIPA1L1 SIPA1L3 SIRAL1 SIRAL2 SIRT1 SIRT2 SIRT5 SIRT6 SIRT7 SIVA1
SIX2 SIX4 SIX5 SKA1 SKA2 SKA3 SKAP2 SKIC2 SKIC3 SKIC8 SKIDA1 SKIL SKP1 SLBP SLC10A3 SLC11A2 SLC12A1 SLC12A2 SLC12A5 SLC12A7 SLC12A9 SLC13A3 SLC13A5 SLC15A4 SLC16A1
SLC16A10 SLC16A13 SLC16A3 SLC16A9 SLC17A6 SLC17A9 SLC18B1 SLC19A1 SLC19A2 SLC1A5 SLC20A2 SLC22A23 SLC22A31 SLC22A4 SLC22A5 SLC23A2 SLC24A1 SLC25A1 SLC25A10 SLC25A11 SLC25A12 SLC25A13 SLC25A15 SLC25A16 SLC25A17
SLC25A19 SLC25A20 SLC25A25 SLC25A26 SLC25A3 SLC25A32 SLC25A33 SLC25A36 SLC25A37 SLC25A39 SLC25A4 SLC25A40 SLC25A45 SLC25A46 SLC25A48 SLC25A5 SLC25A51 SLC26A11 SLC26A2 SLC26A6 SLC27A1 SLC27A4 SLC27A5 SLC28A1 SLC29A1
SLC29A2 SLC29A3 SLC2A10 SLC2A11 SLC2A4RG SLC2A8 SLC30A3 SLC30A5 SLC30A7 SLC31A1 SLC31A2 SLC33A1 SLC35A2 SLC35A3 SLC35A5 SLC35B1 SLC35B3 SLC35B4 SLC35C1 SLC35D2 SLC35D4 SLC35E1 SLC35E2A SLC35E2B SLC35E3
SLC35F2 SLC35F5 SLC35F6 SLC35G1 SLC35G6 SLC35H1 SLC36A1 SLC36A4 SLC37A3 SLC38A11 SLC38A12 SLC38A2 SLC38A4 SLC38A6 SLC38A7 SLC38A9 SLC39A1 SLC39A10 SLC39A11 SLC39A13 SLC39A14 SLC39A3 SLC39A6 SLC39A8 SLC3A2
SLC40A1 SLC41A3 SLC44A1 SLC44A3 SLC45A4 SLC46A1 SLC49A3 SLC49A4 SLC4A11 SLC4A1AP SLC4A2 SLC51B SLC52A3 SLC5A2 SLC5A3 SLC60A2 SLC66A1LP SLC66A2 SLC66A3 SLC67A2 SLC68A1 SLC6A12 SLC6A8 SLC6A9 SLC71A1
SLC71A2 SLC7A1 SLC7A5 SLC7A6OS SLC7A7 SLC8A2 SLC8B1 SLC9A1 SLC9A2 SLC9A5 SLC9A7 SLC9B1 SLC9B2 SLC9D1 SLCO4C1 SLF2 SLIRP SLTM SLU7 SLX4IP SLX9 SMAD2 SMAD3 SMAD4 SMAD5
SMAD6 SMAD7 SMAP1 SMARCA1 SMARCA2 SMARCAD1 SMARCAL1 SMARCC2 SMARCD1 SMARCD2 SMARCD3 SMC3 SMC4 SMC5 SMCHD1 SMCO4 SMCR8 SMDT1 SMG1 SMG5 SMG6 SMG7 SMG9 SMIM1 SMIM15
SMIM19 SMIM20 SMIM26 SMIM29 SMIM30 SMIM7 SMIM8 SMLR1 SMN1 SMOC1 SMOX SMPD1 SMPD2 SMPD3 SMPD4 SMPDL3A SMS SMTN SMUG1 SMURF2 SMYD5 SNAI1 SNAP23 SNAP47 SNAPC1
SNAPC3 SND1 SNED1 SNF8 SNIP1 SNRK SNRNP200 SNRNP25 SNRNP27 SNRNP48 SNRNP70 SNRPA1 SNRPB SNRPB2 SNRPC SNRPD1 SNRPD2 SNRPD3 SNRPE SNRPG SNTB2 SNTG1 SNX1 SNX11 SNX13
SNX17 SNX18 SNX2 SNX25 SNX30 SNX33 SNX5 SNX6 SNX8 SNX9 SOAT1 SOBP SOCS3 SOCS4 SOCS5 SOCS6 SOCS7 SOD1 SOD2 SON SORBS1 SORBS3 SORD SORT1 SOS1
SOS2 SOWAHB SOWAHC SOX13 SOX18 SOX6 SOX7 SP140L SP3 SP4 SP5 SP9 SPA17 SPACA5 SPACA6 SPAG1 SPAG4 SPARC SPAST SPATA1 SPATA13 SPATA17 SPATA2 SPATA20 SPATA33
SPATA4 SPATA6 SPATA6L SPATA7 SPATS2 SPATS2L SPCS1 SPDL1 SPECC1 SPEF1 SPEN SPG11 SPG21 SPG7 SPHK1 SPHK2 SPIDR SPIN1 SPIN3 SPIN4 SPINDOC SPINT1 SPINT2 SPIRE1 SPMAP2L
SPMIP6 SPNS1 SPOCK1 SPON2 SPOP SPOPL SPOUT1 SPPL2A SPPL2B SPPL3 SPRED1 SPRED2 SPRED3 SPRING SPRTN SPRY1 SPRY2 SPRY4 SPRYD4 SPRYD7 SPSB1 SPSB3 SPTAN1 SPTB SPTBN4
SPTLC1 SPTSSB SPTY2D1 SQLE SQOR SQSTM1 SRA1 SRARP SRBD1 SRC SRCAP SRCIN1 SRD5A1 SREBF1 SREK1 SREK1IP1 SRFBP1 SRGAP1 SRGAP2 SRGAP2B SRGAP3 SRM SRP19 SRP54 SRP68
SRP72 SRPK1 SRPK2 SRPRA SRPRB SRR SRRD SRRM1 SRRM2 SRRM3 SRRT SRSF1 SRSF10 SRSF11 SRSF2 SRSF4 SRSF5 SRSF6 SRSF7 SRSF9 SS18 SS18L1 SS18L2 SSB SSBP1
SSBP2 SSBP4 SSC4D SSH1 SSH2 SSNA1 SSR1 SSR3 SSR4 SSTR3 SSUH2 ST13 ST20 ST3GAL1 ST3GAL2 ST3GAL3 ST3GAL4 ST3GAL5 ST3GAL6 ST6GAL1 ST7 STAG1 STAG2 STAG3 STAM
STAM2 STAP2 STARD10 STARD3 STARD4 STARD6 STARD7 STAT1 STAT2 STAT3 STAT5B STAT6 STAU1 STAU2 STEAP1 STEAP1B STEAP3 STEEP1 STIL STIM1 STIM2 STIP1 STK10 STK11IP STK17B
STK24 STK25 STK32B STK32C STK33 STK36 STK38 STK4 STMN1 STMN3 STMP1 STN1 STOM STOML1 STOML2 STOX1 STOX2 STPG2 STRADA STRIP1 STRN STRN3 STT3A STUB1 STX11
STX12 STX16 STX16-NPEPL1 STX18 STX2 STX3 STX4 STX6 STX7 STX8 STXBP1 STXBP3 STXBP4 STXBP5 STXBP5L STYK1 STYX STYXL1 SUB1 SUCLA2 SUCLG1 SUCLG2 SUCO SUDS3 SUFU
SUGCT SUGP1 SUGP2 SUGT1 SULT6B1 SUMF1 SUMF2 SUMO1 SUN1 SUN2 SUN3 SUPT20H SUPT3H SUPT4H1 SUPT5H SUPT7L SURF1 SURF2 SUV39H2 SVBP SVOP SWI5 SWSAP1 SWT1 SYAP1
SYBU SYCE2 SYK SYMPK SYN1 SYNCRIP SYNDIG1L SYNE4 SYNGR4 SYNJ1 SYNJ2BP SYNJ2BP-COX16 SYNM SYNRG SYP SYPL1 SYS1 SYS1-DBNDD2 SYT11 SYT14 SYT17 SYT4 SYT5 SYT7 SYT8
SZRD1 TAB1 TAB2 TACC1 TACC2 TACC3 TACO1 TADA1 TADA2B TAF10 TAF11 TAF12 TAF13 TAF15 TAF1B TAF1C TAF3 TAF4 TAF4B TAF5 TAF5L TAF6 TAF6L TAF7 TAF8
TAF9 TAFA2 TAMALIN TAMM41 TANC1 TANGO2 TANGO6 TAOK1 TAOK2 TAOK3 TAP2 TAPT1 TARBP2 TARDBP TARS3 TAS1R1 TAS2R14 TASOR TASOR2 TATDN1 TATDN3 TBC1D1 TBC1D10A TBC1D13 TBC1D14
TBC1D15 TBC1D16 TBC1D17 TBC1D19 TBC1D22A TBC1D22B TBC1D23 TBC1D24 TBC1D25 TBC1D30 TBC1D31 TBC1D32 TBC1D4 TBC1D7 TBC1D8 TBCB TBCC TBCCD1 TBCD TBCE TBCEL TBCK TBK1 TBKBP1 TBL1X
TBL2 TBL3 TBP TBPL1 TBR1 TBX10 TBX3 TBXAS1 TC2N TCAF1 TCAIM TCEA1 TCEA2 TCEANC2 TCERG1 TCF12 TCF19 TCF24 TCF7 TCF7L2 TCFL5 TCHP TCIRG1 TCOF1 TCP1
TCP11L1 TCTA TCTN1 TCTN3 TDG TDH TDP2 TDRD3 TDRD7 TDRKH TDRP TEAD1 TEAD2 TEAD3 TEAD4 TECPR1 TECPR2 TEDC2 TEF TEFM TELO2 TEN1 TENT2 TENT4B TENT5A
TENT5B TENT5C TEP1 TERB1 TERF2 TES TESC TET1 TEX14 TEX261 TEX264 TEX9 TF TFAM TFB1M TFB2M TFDP1 TFEB TFG TFIP11 TFPT TFRC TGDS TGFA TGFB1
TGFBI TGFBR1 TGFBR2 TGFBR3 TGFBR3L TGFBRAP1 TGIF1 TGIF2 TGM2 TGOLN2 THADA THAP1 THAP11 THAP12 THAP3 THAP5 THAP6 THAP7 THAP8 THAP9 THBS1 THBS3 THBS4 THEM4 THNSL1
THOC1 THOC2 THOC3 THOC5 THSD1 THUMPD1 THUMPD2 THUMPD3 TIA1 TIAL1 TICAM1 TICAM2 TICRR TIFA TIGD1 TIGD2 TIGD5 TIMCC TIMELESS TIMM10 TIMM10B TIMM21 TIMM22 TIMM23 TIMM23B
TIMM50 TIMM8A TIMM8B TIMMDC1 TIMP1 TIMP2 TIMP3 TINAGL1 TINF2 TIPARP TIPE1 TIPIN TIPRL TIRAP TJAP1 TK1 TK2 TKFC TKT TLCD1 TLCD3A TLCD3B TLE1 TLE5 TLE6
TLK1 TLK2 TLL2 TLN1 TLN2 TLNRD1 TM2D1 TM2D2 TM2D3 TM7SF2 TM7SF3 TM9SF1 TM9SF4 TMA16 TMA7 TMBIM1 TMBIM4 TMBIM6 TMC6 TMC7 TMCC1 TMCC2 TMCC3 TMCO1 TMCO4
TMCO6 TMED1 TMED10 TMED2 TMED3 TMED4 TMED7 TMED8 TMEM101 TMEM102 TMEM106A TMEM106B TMEM106C TMEM11 TMEM116 TMEM117 TMEM120A TMEM121 TMEM123 TMEM126A TMEM126B TMEM127 TMEM128 TMEM129 TMEM131
TMEM131L TMEM135 TMEM138 TMEM143 TMEM144 TMEM147 TMEM14A TMEM14B TMEM14C TMEM150A TMEM160 TMEM161B TMEM167A TMEM167B TMEM169 TMEM170A TMEM175 TMEM177 TMEM178A TMEM179 TMEM179B TMEM18 TMEM181 TMEM182 TMEM184A
TMEM184B TMEM185B TMEM186 TMEM191B TMEM191C TMEM192 TMEM198 TMEM200A TMEM203 TMEM205 TMEM208 TMEM209 TMEM214 TMEM216 TMEM217 TMEM218 TMEM220 TMEM222 TMEM223 TMEM230 TMEM232 TMEM242 TMEM243 TMEM248 TMEM250
TMEM253 TMEM256 TMEM256-PLSCR3 TMEM259 TMEM260 TMEM267 TMEM268 TMEM33 TMEM38A TMEM39A TMEM41A TMEM41B TMEM42 TMEM43 TMEM45A TMEM45B TMEM52 TMEM53 TMEM60 TMEM62 TMEM63A TMEM63B TMEM64 TMEM65 TMEM69
TMEM70 TMEM79 TMEM80 TMEM87B TMEM8B TMEM91 TMEM94 TMEM98 TMEM9B TMF1 TMOD1 TMOD3 TMPO TMT1B TMTC1 TMTC2 TMTC3 TMUB1 TMX1 TMX2 TMX3 TMX4 TNFAIP1 TNFAIP2 TNFAIP3
TNFAIP8 TNFRSF10B TNFRSF11B TNFRSF12A TNFRSF14 TNFRSF19 TNFRSF21 TNFSF12 TNFSF4 TNIP2 TNK1 TNKS TNNI3K TNPO1 TNPO2 TNPO3 TNRC18 TNRC6A TNRC6C TNS1 TOB1 TOB2 TOE1 TOGARAM1 TOLLIP
TOM1L1 TOMM20 TOMM22 TOMM34 TOMM5 TOMM6 TOMM7 TOP1 TOP3A TOP3B TOPORS TOR1A TOR1AIP1 TOR1B TOX3 TOX4 TP53 TP53BP1 TP53BP2 TP53I13 TP53I3 TP53INP1 TP53INP2 TP53RK TPD52
TPD52L1 TPD52L2 TPGS1 TPGS2 TPH2 TPI1 TPM1 TPM4 TPP2 TPPP TPR TPRA1 TPRG1L TPRKB TPST1 TPT1 TPX2 TRA2A TRA2B TRADD TRAF2 TRAF5 TRAF6 TRAF7 TRAFD1
TRAIP TRAM1 TRAM2 TRAP1 TRAPPC10 TRAPPC11 TRAPPC13 TRAPPC14 TRAPPC2L TRAPPC3 TRAPPC5 TRAPPC6B TRAPPC9 TRDMT1 TREH TRERF1 TREX1 TREX2 TRIAP1 TRIB1 TRIB3 TRIM14 TRIM17 TRIM2 TRIM23
TRIM24 TRIM25 TRIM26 TRIM27 TRIM32 TRIM33 TRIM36 TRIM37 TRIM39 TRIM4 TRIM50 TRIM52 TRIM56 TRIM59 TRIM62 TRIM65 TRIM67 TRIM73 TRIM8 TRIP10 TRIP11 TRIP12 TRIP13 TRIP4 TRIQK
TRIR TRIT1 TRMT1 TRMT10A TRMT10C TRMT11 TRMT112 TRMT13 TRMT1L TRMT2A TRMT44 TRMT5 TRMT6 TRMT61A TRMT61B TRMU TRNP1 TRPC3 TRPC4AP TRPC7 TRPM4 TRPM6 TRPM7 TRPT1 TRPV2
TRUB1 TRUB2 TSACC TSC1 TSC2 TSC22D1 TSEN15 TSEN2 TSEN34 TSEN54 TSFM TSG101 TSGA10 TSHR TSHZ1 TSLIG1 TSLIG2 TSLIG3A TSLIG3B TSN TSNAX TSNAX-DISC1 TSPAN10 TSPAN12 TSPAN14
TSPAN17 TSPAN3 TSPAN9 TSPEAR TSPYL2 TSR1 TSR3 TSSC4 TSSK3 TSSK6 TSTD2 TSTD3P TTC1 TTC12 TTC14 TTC17 TTC19 TTC21B TTC23 TTC23L TTC27 TTC28 TTC3 TTC38 TTC4
TTC7A TTC8 TTC9B TTC9C TTF2 TTI1 TTLL1 TTLL12 TTLL13 TTLL4 TTLL5 TTPAL TTR TTYH1 TUBA1B TUBA1C TUBA4A TUBB TUBB2A TUBB3 TUBB4B TUBD1 TUBE1 TUBG1 TUBGCP3
TUBGCP5 TUBGCP6 TUFT1 TULP3 TULP4 TUT4 TVP23B TVP23C TWF1 TWNK TWSG1 TXLNG TXN TXNDC11 TXNDC12 TXNDC15 TXNDC16 TXNDC17 TXNDC5 TXNL1 TXNL4A TXNL4B TXNRD1 TXNRD2 TXNRD3
TYK2 TYW1 TYW1B TYW3 TYW5 TZMP1 U2AF1L4 U2AF2 UACA UAP1L1 UBA1 UBA2 UBA3 UBA5 UBA52 UBA6 UBAC1 UBALD1 UBAP2L UBASH3B UBB UBC UBE2B UBE2D1 UBE2D2
UBE2D3 UBE2D4 UBE2E1 UBE2E3 UBE2F UBE2F-SCLY UBE2G2 UBE2I UBE2K UBE2M UBE2Q1 UBE2Q2 UBE2R2 UBE2S UBE2V1 UBE2V2 UBE2W UBE2Z UBE3A UBE3C UBE3D UBE4A UBE4B UBFD1 UBIAD1
UBL7 UBN1 UBN2 UBOX5 UBQLN1 UBR1 UBR4 UBR5 UBR7 UBTD1 UBTF UBXN1 UBXN11 UBXN2A UBXN2B UBXN4 UCHL3 UCHL5 UCK1 UCKL1 UCP2 UEVLD UFC1 UFL1 UFSP2
UGCG UGDH UGGT1 UGGT2 UGP2 UGT2A3 UHMK1 UHRF2 UIMC1 ULK1 UNC119 UNC119B UNC13A UNC13B UNC45A UNC50 UNC79 UNC80 UNG UNK UPF1 UPF3B UPP2 UQCC1 UQCC2
UQCC3 UQCC4 UQCC6 UQCR10 UQCRC1 UQCRH UQCRQ URB1 URB2 URGCP URGCP-MRPS24 URI1 URM1 UROS USE1 USF2 USH2A USHBP1 USO1 USP1 USP10 USP12 USP13 USP14 USP15
USP16 USP18 USP19 USP2 USP20 USP21 USP22 USP24 USP25 USP27X USP28 USP3 USP30 USP32 USP34 USP35 USP36 USP37 USP38 USP39 USP4 USP40 USP45 USP46 USP47
USP48 USP53 USP6NL USP7 USP8 USP9X USPL1 UTP11 UTP14A UTP15 UTP20 UTP23 UTP25 UTP3 UTP4 UTS2B UVRAG UVSSA UXS1 UXT VAC14 VAMP1 VAMP2 VAMP3 VAMP4
VAMP8 VAPA VAPB VARS1 VARS2 VASN VAT1 VAV2 VAX2 VCF1 VCF2 VCL VCP VCPIP1 VCPKMT VDAC2 VDR VEGFA VEGFB VGF VGLL4 VHL VILL VIPAS39 VIRMA
VKORC1 VLDLR VMA21 VMA22 VMAC VMP1 VOPP1 VPS11 VPS13B VPS13C VPS13D VPS16 VPS18 VPS26C VPS28 VPS29 VPS33A VPS35 VPS36 VPS37B VPS37C VPS39 VPS41 VPS45 VPS51
VPS52 VPS53 VPS54 VPS72 VPS8 VRK1 VRK2 VRK3 VRTN VSIG10 VSIG2 VSIR VSNL1 VSTM2A VTA1 VTI1A VWA1 VWA3B VWA8 VWC2L VWCE WAC WAPL WARS1 WAS
WASF1 WASF2 WASHC2A WASHC2C WASHC4 WASHC5 WBP1 WBP11 WBP2 WBP4 WDCP WDFY1 WDFY2 WDHD1 WDR1 WDR11 WDR12 WDR13 WDR18 WDR20 WDR25 WDR26 WDR27 WDR31 WDR33
WDR35 WDR37 WDR38 WDR4 WDR41 WDR43 WDR45 WDR45B WDR46 WDR47 WDR48 WDR5 WDR53 WDR54 WDR55 WDR59 WDR5B WDR6 WDR62 WDR7 WDR70 WDR74 WDR75 WDR76 WDR81
WDR82 WDR83 WDR83OS WDR89 WDR91 WDSUB1 WDTC1 WEE1 WFDC3 WHAMM WHR1 WIPF2 WIPI1 WIZ WNK2 WNT2B WNT5B WRAP53 WRAP73 WRN WRNIP1 WSB1 WTAP WWC1 WWOX
WWP2 WWTR1 XAB2 XBP1 XIAP XKR9 XPA XPC XPNPEP3 XPO1 XPO4 XPO5 XPO6 XRCC2 XRCC4 XRCC5 XRN1 XRN2 XTBD1 XXYLT1 XYLB YAF2 YAP1 YARS1 YBEY
YBX1 YBX3 YEATS4 YIF1A YIF1B YIPF1 YIPF3 YIPF4 YIPF5 YIPF6 YIPF7 YJU2B YKT6 YLPM1 YME1L1 YOD1 YPEL1 YPEL3 YPEL5 YTHDC1 YTHDC2 YTHDF1 YTHDF2 YWHAB YWHAE
YWHAG YWHAQ YWHAZ YY1 YY1AP1 ZBBX ZBED1 ZBED11 ZBED3 ZBED4 ZBED6 ZBED8 ZBED8L ZBTB1 ZBTB10 ZBTB12 ZBTB14 ZBTB17 ZBTB18 ZBTB22 ZBTB24 ZBTB25 ZBTB26 ZBTB3 ZBTB34
ZBTB35 ZBTB38 ZBTB39 ZBTB4 ZBTB41 ZBTB43 ZBTB45 ZBTB46 ZBTB49 ZBTB9 ZC3H10 ZC3H11A ZC3H12A ZC3H12C ZC3H12D ZC3H14 ZC3H15 ZC3H18 ZC3H3 ZC3H6 ZC3H7A ZC3H7B ZC3HAV1L ZC3HC1 ZCCHC14
ZCCHC18 ZCCHC2 ZCCHC24 ZCCHC3 ZCCHC4 ZCCHC7 ZCCHC9 ZCRB1 ZCWPW1 ZCWPW2 ZDHHC11B ZDHHC13 ZDHHC14 ZDHHC16 ZDHHC17 ZDHHC2 ZDHHC20 ZDHHC21 ZDHHC23 ZDHHC5 ZDHHC6 ZEB1 ZEB2 ZER1 ZFAND1
ZFAND3 ZFAND5 ZFAT ZFHX2 ZFP1 ZFP30 ZFP36L1 ZFP37 ZFP62 ZFP69 ZFP69B ZFP90 ZFPL1 ZFPM1 ZFR ZFR2 ZFTRAF1 ZFX ZFY ZFYVE1 ZFYVE16 ZFYVE19 ZFYVE26 ZFYVE27 ZFYVE9
ZGPAT ZHX1 ZHX1-C8orf76 ZHX3 ZIM2 ZKSCAN1 ZKSCAN3 ZKSCAN5 ZKSCAN7 ZKSCAN8 ZMAT2 ZMAT3 ZMAT5 ZMIZ1 ZMYM4 ZMYM5 ZMYM6 ZMYND11 ZMYND12 ZMYND15 ZNF10 ZNF106 ZNF107 ZNF114 ZNF117
ZNF12 ZNF121 ZNF136 ZNF14 ZNF143 ZNF146 ZNF148 ZNF169 ZNF17 ZNF174 ZNF180 ZNF181 ZNF182 ZNF184 ZNF185 ZNF19 ZNF195 ZNF197 ZNF2 ZNF20 ZNF200 ZNF202 ZNF205 ZNF207 ZNF212
ZNF217 ZNF219 ZNF224 ZNF23 ZNF232 ZNF235 ZNF24 ZNF248 ZNF264 ZNF266 ZNF267 ZNF268 ZNF277 ZNF28 ZNF280A ZNF280B ZNF280D ZNF281 ZNF282 ZNF283 ZNF284 ZNF286A ZNF286B ZNF292 ZNF296
ZNF3 ZNF30 ZNF316 ZNF317 ZNF318 ZNF320 ZNF324B ZNF326 ZNF331 ZNF333 ZNF334 ZNF33B ZNF34 ZNF345 ZNF346 ZNF350 ZNF354A ZNF354B ZNF362 ZNF367 ZNF37A ZNF382 ZNF383 ZNF384 ZNF385B
ZNF391 ZNF395 ZNF397 ZNF398 ZNF407 ZNF408 ZNF410 ZNF414 ZNF416 ZNF425 ZNF426 ZNF428 ZNF438 ZNF439 ZNF440 ZNF443 ZNF444 ZNF445 ZNF446 ZNF451 ZNF460 ZNF461 ZNF468 ZNF473 ZNF48
ZNF480 ZNF484 ZNF487 ZNF488 ZNF490 ZNF491 ZNF496 ZNF500 ZNF501 ZNF512B ZNF514 ZNF516 ZNF518A ZNF521 ZNF526 ZNF528 ZNF529 ZNF540 ZNF549 ZNF550 ZNF551 ZNF557 ZNF558 ZNF562 ZNF564
ZNF565 ZNF566 ZNF569 ZNF57 ZNF570 ZNF571 ZNF572 ZNF580 ZNF581 ZNF582 ZNF584 ZNF585A ZNF585B ZNF587 ZNF587B ZNF589 ZNF592 ZNF593 ZNF594 ZNF600 ZNF605 ZNF606 ZNF608 ZNF609 ZNF614
ZNF615 ZNF616 ZNF619 ZNF621 ZNF623 ZNF627 ZNF628 ZNF629 ZNF638 ZNF639 ZNF641 ZNF644 ZNF654 ZNF655 ZNF658 ZNF664 ZNF669 ZNF670 ZNF670-ZNF695 ZNF678 ZNF680 ZNF682 ZNF684 ZNF687 ZNF692
ZNF696 ZNF697 ZNF7 ZNF70 ZNF700 ZNF703 ZNF706 ZNF707 ZNF708 ZNF709 ZNF71 ZNF710 ZNF713 ZNF714 ZNF721 ZNF737 ZNF740 ZNF746 ZNF76 ZNF761 ZNF764 ZNF765 ZNF766 ZNF768 ZNF77
ZNF770 ZNF773 ZNF775 ZNF780A ZNF780B ZNF781 ZNF782 ZNF783 ZNF784 ZNF786 ZNF787 ZNF789 ZNF79 ZNF790 ZNF792 ZNF8 ZNF813 ZNF821 ZNF827 ZNF83 ZNF837 ZNF839 ZNF84 ZNF843 ZNF844
ZNF845 ZNF846 ZNF850 ZNF852 ZNF853 ZNF860 ZNF862 ZNF875 ZNF891 ZNF91 ZNF92 ZNFX1 ZNG1B ZNG1C ZNG1E ZNHIT1 ZNHIT2 ZNHIT6 ZNRF1 ZNRF2 ZNRF3 ZPR1 ZRANB3 ZSCAN12 ZSCAN16
ZSCAN2 ZSCAN20 ZSCAN25 ZSCAN26 ZSCAN30 ZSCAN32 ZSCAN9 ZSWIM1 ZSWIM3 ZSWIM4 ZSWIM7 ZSWIM9 ZWILCH ZXDC ZYG11A ZYG11B ZYX ZZEF1 ZZZ3
